Gene list: Sudden Infant Death Syndrome
Species: Homo sapiens
Database: Harmonizome dataset DisGeNET Gene-Disease Associations
Description: Unexpected death in infancy which remains unexplained following autopsy, review of the medical history, and investigation of the death circumstances and death scene. (Experimental Factor Ontology, EFO_0005303)
Link: https://www.disgenet.org/browser/0/1/0/C0038644
Set type: disease
Association: gene-disease associations curated from genetic association studies
Measurement: genetic association by data aggregation from genome-wide association and other genetic association studies

Genes (135):
SLC22A5, SEA, HSP90AA1, HADHA, SRA1, HPGDS, VIPR1, RYR2, CYP4F3, CYP2B6, SLC9A3, VEGFA, CASP3, G6PC1, HSPA14, CHRNA4, FAS, CHRNB2, HTR1A, TACR1, HTR2A, IL1A, SLC6A4, VIP, C4A,
APOE, SETBP1, ACADM, SLC6A3, KCNA4, CYP1A1, PRKCB, SLC37A4, GJA1, FUT2, IFNA1, IL10, ADCYAP1R1, SCN1A, ZBED1, TGFB1, CYP2C8, HSPA1B, CASP9, KLF6, KCNK3, KCNJ8, TRPV1, IGHMBP2, TH,
IDS, MAOA, B3GAT1, RPS27A, HMOX1, HSPD1, KCNJ10, KCNA5, SNTA1, TLR4, MT-ND1, DUSP2, PRNP, CYP2C19, TPH2, TNF, GSTM1, PRRT2, FEV, MYD88, CAV3, IREB2, SCN4A, KCNQ1, SFTPD,
SCN1B, CHRNA7, FMO3, PHOX2B, DMBT1, PTF1A, PSMG1, MBL2, IL6, KCND3, SULT1A1, CXCL8, CPT1A, TNFRSF17, P2RY1, PIK3CA, IL1B, IL4, IFNA13, CYP2D6, MIF, CD160, MZB1, POMC, SI,
HCRT, SOD2, CYP2C18, GFI1, GPD1L, AQP4, HSPA4, OR2AG1, PRF1, C4B, CHAT, AP1AR, BDNF, IL1RN, CD14, ATF4, PRKCA, GNB3, FOS, UCP1, TSPYL1, SCN5A, ADCYAP1, TAC1, FGFR3,
HIF1A, SSTR2, NOS1AP, GSTT1, SLC5A5, KCNH2, CYP2C9, VHL, EPHX2, IFNG
